# GOBP_NEGATIVE_REGULATION_OF_MUSCLE_CELL_DIFFERENTIATION

Organism: Homo sapiens
Source: MSigDB 2026.2.Hs, GO biological process

negative regulation of muscle cell differentiation

Members (61):
- BDNF (brain derived neurotrophic factor)
- BHLHA15 (basic helix-loop-helix family member a15)
- BHLHE41 (basic helix-loop-helix family member e41)
- BMP2 (bone morphogenetic protein 2)
- CAV3 (caveolin 3)
- CCN3 (cellular communication network factor 3)
- CEACAM5 (CEA cell adhesion molecule 5)
- CTDP1 (CTD phosphatase 1)
- DKK1 (dickkopf Wnt signaling pathway inhibitor 1)
- DLL1 (delta like canonical Notch ligand 1)
- DNMT1 (DNA methyltransferase 1)
- EREG (epiregulin)
- FGF9 (fibroblast growth factor 9)
- FOXO4 (forkhead box O4)
- FOXP1 (forkhead box P1)
- FRS2 (fibroblast growth factor receptor substrate 2)
- FZD7 (frizzled class receptor 7)
- G6PD (glucose-6-phosphate dehydrogenase)
- GSK3A (glycogen synthase kinase 3 alpha)
- HDAC4 (histone deacetylase 4)
- HDAC5 (histone deacetylase 5)
- HEY1 (hes related family bHLH transcription factor with YRPW motif 1)
- HEY2 (hes related family bHLH transcription factor with YRPW motif 2)
- ID2 (inhibitor of DNA binding 2)
- IGF2 (insulin like growth factor 2)
- MECP2 (methyl-CpG binding protein 2)
- MIR100 (microRNA 100)
- MIR15B (microRNA 15b)
- MIR199A1 (microRNA 199a-1)
- MIR199B (microRNA 199b)
- MIR200B (microRNA 200b)
- MIR21 (microRNA 21)
- MIR221 (microRNA 221)
- MIR222 (microRNA 222)
- MIR26A1 (microRNA 26a-1)
- MIR590 (microRNA 590)
- NFATC1 (nuclear factor of activated T cells 1)
- NFATC2 (nuclear factor of activated T cells 2)
- NFATC3 (nuclear factor of activated T cells 3)
- NKX2-5 (NK2 homeobox 5)
- NOTCH1 (notch receptor 1)
- PAK1 (p21 (RAC1) activated kinase 1)
- PDCD4 (programmed cell death 4)
- PDGFB (platelet derived growth factor subunit B)
- PPARA (peroxisome proliferator activated receptor alpha)
- PRDM16 (PR/SET domain 16)
- PTBP1 (polypyrimidine tract binding protein 1)
- RBPMS2 (RNA binding protein, mRNA processing factor 2)
- RCAN1 (regulator of calcineurin 1)
- RGS2 (regulator of G protein signaling 2)
- RGS4 (regulator of G protein signaling 4)
- RPL3L (ribosomal protein L3 like)
- SHH (sonic hedgehog signaling molecule)
- SMAD4 (SMAD family member 4)
- SOX6 (SRY-box transcription factor 6)
- TCF23 (transcription factor 23)
- TMEM119 (transmembrane protein 119)
- TOMM70 (translocase of outer mitochondrial membrane 70)
- XBP1 (X-box binding protein 1)
- YY1 (YY1 transcription factor)
- ZBED6 (zinc finger BED-type containing 6)

Exact source: GO:0051148
